decreased maxillary shelf size
Mus musculus (genes given as human orthologs), Harmonizome dataset MPO Gene-Phenotype Associations

reduced size of the bony projection of the maxilla that normally fuses with palatine shelf to form secondary (hard) palate (Mammalian Phenotype Ontology, MP_0009897)

Link: http://www.informatics.jax.org/searches/Phat.cgi?id=MP:0009897
Set type: phenotype
Association: gene-phenotype associations from phenotyping studies of knockout mice
Measurement: association by various assays depending on phenotype

Genes (7):
- CDON (cell adhesion associated, oncogene regulated)
- DLX5 (distal-less homeobox 5)
- EDNRB (endothelin receptor type B)
- EYA1 (EYA transcriptional coactivator and phosphatase 1)
- MN1 (MN1 proto-oncogene, transcriptional regulator)
- PRRX1 (paired related homeobox 1)
- RSPO2 (R-spondin 2)
